GO term: peptidyl-dipeptidase inhibitor activity
Species: Bos taurus
Database: Gene Ontology annotations
Description: Binds to and stops, prevents or reduces the activity of a peptidyl-dipeptidase. Peptidyl-dipeptidase activity catalyzes the release of C-terminal dipeptides from a polypeptide chain.
Identifier: GO:0060422
Parent terms: is a peptidase inhibitor activity
Aspect: molecular function
Evidence codes: IEA electronic annotation

Genes annotated directly (1):
- GPC3 (glypican 3): enables, IEA
